# Soga3

Organism: Mus musculus
Source: miEAA, miRTarBase mature

microRNAs (4):
- mmu-miR-5101
- mmu-miR-19b-3p
- mmu-miR-301b-3p
- mmu-miR-129-5p
